Organism: Homo sapiens
Source: Human Phenotype Ontology gene annotations

Genes with this phenotype in their diseases (18):
- EPCAM (epithelial cell adhesion molecule): Lynch syndrome (ORPHA:144, very frequent)
- HRAS (HRas proto-oncogene, GTPase): Linear nevus sebaceus syndrome (ORPHA:2612, very frequent)
- IFNG (interferon gamma): tuberous sclerosis 2 (OMIM:613254, 1/1)
- KRAS (KRas proto-oncogene, GTPase): Linear nevus sebaceus syndrome (ORPHA:2612, very frequent); Lynch syndrome (ORPHA:144, very frequent)
- KRT17 (keratin 17): Sebocystomatosis (ORPHA:841, very frequent)
- MEN1 (menin 1): multiple endocrine neoplasia type 1 (OMIM:131100)
- MLH1 (mutL homolog 1): Muir-Torre syndrome (OMIM:158320); Lynch syndrome (ORPHA:144, very frequent)
- MSH2 (mutS homolog 2): Muir-Torre syndrome (OMIM:158320); Lynch syndrome (ORPHA:144, very frequent)
- MSH6 (mutS homolog 6): Lynch syndrome (ORPHA:144, very frequent)
- NRAS (NRAS proto-oncogene, GTPase): Linear nevus sebaceus syndrome (ORPHA:2612, very frequent)
- PIK3CA (phosphatidylinositol-4,5-bisphosphate 3-kinase catalytic subunit alpha): Lynch syndrome (ORPHA:144, very frequent)
- PLCD1 (phospholipase C delta 1): Leukonychia totalis (ORPHA:2387, very frequent)
- PMS1 (PMS1 homolog 1, mismatch repair system component): Lynch syndrome (ORPHA:144, very frequent)
- PMS2 (PMS1 homolog 2, mismatch repair system component): Lynch syndrome (ORPHA:144, very frequent)
- PTEN (phosphatase and tensin homolog): Cowden syndrome (ORPHA:201, frequent)
- TGFBR2 (transforming growth factor beta receptor 2): Lynch syndrome (ORPHA:144, very frequent)
- TSC1 (TSC complex subunit 1): tuberous sclerosis 1 (OMIM:191100)
- TSC2 (TSC complex subunit 2): tuberous sclerosis 2 (OMIM:613254, 1/1)

Phenotype: Adenoma sebaceum
The presence of a sebaceous adenoma with origin in the sebum secreting cells of the skin.
Identifier: HP:0009720
Synonyms: Facial angiofibromas; Sebaceous adenoma
Parent terms: is a Neoplasm of the skin; is a Angiofibromas; is a Abnormality of facial soft tissue
